Organism: Mus musculus
Source: Enrichr library MGI Mammalian Phenotype Level 4 2024
Set type: genes associated with a phenotype
Resource: http://www.informatics.jax.org/

Genes (47):
Alms1 Arl3 Asic3 Atf6 Atp1b2 Atxn7 Bbs1 Bbs10 Bbs2 Bbs7 Cacna1f CCL13 Ccr2 Clcn2 Cnga1 Crx Cx3cr1 Rho Fam161a Fscn2 Gngt1 Hkdc1 Il6 Irf3 Irs2
Mef2d Mfsd2a Nmnat1 Nphp1 Nr2e3 Pcare Pde6b Rbp4 Prom1 Prph2 Ptpn6 Rdh13 Reep6 Rpe65 Rpgr Rs1 Sdccag8 THUMPD3-AS1 Ttll3 Tub Tulp1 Vldlr

Set: Retina Outer Nuclear Layer Degeneration MP:0008518
